Organism: Mus musculus
Source: CellMarker 2.0
Tissue: Liver
Condition: Hepatocellular Carcinoma

Marker genes (5):
- Klf4 (Kruppel-like transcription factor 4 (gut)): experiment (PMID 30014520)
- Sox2 (SRY (sex determining region Y)-box 2): experiment (PMID 30014520)
- c-Myc: experiment (PMID 30014520)
- Pou5f1 (POU domain, class 5, transcription factor 1): reported as Oct4; experiment (PMID 30014520)
- Epcam (epithelial cell adhesion molecule): experiment (PMID 30014520)

Cell type: Progenitor cell, Liver, Hepatocellular Carcinoma
Cell Ontology: CL:0011026
Papers: A Transforming Growth Factor-β and H19 Signaling Axis in Tumor-Initiating Hepatocytes That Regulates Hepatic Carcinogenesis. Hepatology (Baltimore, Md.) 2019 (PMID 30014520)
